Gene set: Ximelagatran
Species: Homo sapiens
Database: Harmonizome dataset DrugBank Drug Targets
Description: A member of the class of azetidines that is melagatran in which the carboxylic acid group has been converted to the corresponding ethyl ester and in which the amidine group has been converted to the corresponding amidoxime. A prodrug for melagatran, ximelagatran was the first orally available direct thrombin inhibitor to be brought to market as an anticoagulant, but was withdrawn in 2006 following reports of it causing liver damage. (Chemical Entities of Biological Interest Ontology, CHEBI_65172)
Link: http://www.drugbank.ca/drugs/DB04898
Set type: drug
Association: protein-drug associations by manual literature curation
Measurement: association by literature curation

Genes (1):
F2
